# primary autosomal recessive microcephaly 21

Organism: Caenorhabditis elegans
Source: Alliance of Genome Resources disease annotations
Evidence codes: IEA electronic annotation

A primary autosomal recessive microcephaly that has material basis in homozygous mutation in the NCAPD2 gene on chromosome 12p13.

Associated genes (1):
- dpy-28 (Condensin complex subunit 1): implicated via orthology, IEA based on NCAPD2 (Hsa)

Identifier: DOID:0051032
Synonyms: MCPH21
Parent terms: is a autosomal recessive primary microcephaly
